VPS25 (Homo sapiens): relations recorded in curated interaction databases

VPS25 interacts with AGL (BioGRID) [PMID 22863883]; APIP (IntAct/BioGRID/HPRD) [PMID 16189514]; ASPG (IntAct/BioGRID) [PMID 32296183]; B9D2 (IntAct/BioGRID) [PMID 32296183]; BAP1 (BioGRID) [PMID 33961781]; BEND5 (IntAct/BioGRID) [PMID 25416956]; BPIFA1 (IntAct/BioGRID) [PMID 32296183]; C6orf62 (BioGRID) [PMID 33961781]; CENPM (BioGRID) [PMID 33961781]; CHMP6 (BIND/IntAct/BioGRID/HPRD) [PMID 14505570, 15511219, 16371348, 16730941, 16856878, 16973552 and 2 more]; CRLF3 (IntAct/BioGRID) [PMID 25416956, 29892012, 32296183]; CTBP2 (BioGRID) [PMID 30585266]; DNAAF10 (BioGRID) [PMID 22863883]; EIF4G3 (BioGRID) [PMID 35780119]; EPRS1 (BioGRID) [PMID 22863883]; FBXO2 (BioGRID) [PMID 33961781]; GPR35 (IntAct/BioGRID) [PMID 28298427]; HDLBP (BioGRID) [PMID 22939629]; HOXC5 (BioGRID) [PMID 33961781]; HSPA1A (BioGRID) [PMID 33961781]; HSPA1B (BioGRID) [PMID 33961781]; HSPA7 (BioGRID) [PMID 33961781]; JAZF1 (IntAct) [PMID 35016035]; KIFAP3 (IntAct/BioGRID) [PMID 28514442, 33961781]; LTB4R2 (IntAct/BioGRID) [PMID 28298427].
VPS25 interacts with MKI67 (IntAct/BioGRID) [PMID 26949251]; MVB12A (BioGRID) [PMID 35271311]; NAPG (BioGRID) [PMID 33961781]; OSGEP (BioGRID) [PMID 22863883]; PICK1 (IntAct/BioGRID) [PMID 32296183]; PMVK (BioGRID) [PMID 35271311]; PPP3CB (BioGRID) [PMID 22863883]; PPP3R2 (BioGRID) [PMID 33961781]; PTPRA (IntAct/BioGRID) [PMID 27880917]; PUS1 (BioGRID) [PMID 22863883]; RABGGTA (BioGRID) [PMID 33961781]; REL (IntAct/BioGRID) [PMID 25416956, 29892012]; RHOXF2 (IntAct/BioGRID/HPRD) [PMID 16189514]; SDCBP2 (IntAct/BioGRID) [PMID 32296183]; SEPTIN14 (IntAct/BioGRID) [PMID 32296183]; SLC45A4 (BioGRID) [PMID 33961781]; SNF8 (BIND/IntAct/BioGRID/HPRD) [PMID 14505570, 16189514, 16371348, 16973552, 17010938, 21516116 and 8 more]; SP100 (BioGRID) [PMID 22863883]; SPG21 (IntAct/BioGRID) [PMID 32296183]; SPRY2 (BioGRID) [PMID 21543492]; SYCE1 (IntAct/BioGRID) [PMID 32296183]; TADA2A (IntAct/BioGRID) [PMID 32296183]; TBCD (BioGRID) [PMID 22863883]; TES (BioGRID) [PMID 22863883]; TESPA1 (BioGRID) [PMID 33961781].
VPS25 interacts with TRIM27 (IntAct/BioGRID) [PMID 25416956, 29892012, 32296183]; TSG101 (BioGRID) [PMID 35271311]; UBAC1 (BioGRID) [PMID 22939629, 33961781]; VPS26A (BioGRID) [PMID 22939629]; VPS28 (BioGRID) [PMID 18539118, 21543492, 35271311]; VPS29 (BioGRID) [PMID 22939629]; VPS35 (BioGRID) [PMID 22939629]; VPS36 (BIND/IntAct/BioGRID/HPRD) [PMID 11278625, 14505570, 16371348, 16973552, 17010938, 18539118 and 8 more]; VPS37B (BioGRID) [PMID 35271311]; WDR12 (BioGRID) [PMID 22863883]; YAP1 (BioGRID) [PMID 22939629]; ZFR (BioGRID) [PMID 22939629]; ZRANB1 (BioGRID) [PMID 35944360].
VPS25 is in a complex with SNF8 (IntAct/CORUM) [PMID 14519844, 14681455, 18539118, 24034610, 24456136, 25150593 and 1 more]; VPS36 (IntAct/CORUM) [PMID 14519844, 14681455, 18539118, 24034610, 24456136, 25150593 and 1 more].